# Secretory Breast Carcinoma

Organism: Homo sapiens
Source: Harmonizome dataset DisGeNET Gene-Disease Associations
Set type: disease
Association: gene-disease associations curated from genetic association studies
Measurement: genetic association by data aggregation from genome-wide association and other genetic association studies

Genes (19):
ETV6, EML4, PLIN2, ESR1, RET, STAT5A, NTRK3, HMGA2, FGFR1, CCND1, TPM3, BHLHA15, NTRK1, ERBB2, S100A1, PLAG1, S100B, CD6, MAML3

Link: https://www.disgenet.org/browser/0/1/0/C0334371
